cellular response to type II interferon
Xenopus laevis, Gene Ontology annotations

Any process that results in a change in state or activity of a cell (in terms of movement, secretion, enzyme production, gene expression, etc.) as a result of an interferon-gamma stimulus. Interferon gamma is the only member of the type II interferon found so far.

Identifier: GO:0071346
Synonyms: cellular response to immune interferon
Parent terms: is a response to type II interferon; is a cellular response to cytokine stimulus
Child terms with annotated genes: type II interferon-mediated signaling pathway (3)
Aspect: biological process
Evidence codes: IEA electronic annotation

Genes annotated directly (2):
- dapk1.L (death associated protein kinase 1 L homeolog): acts upstream of or within, IEA
- dapk1.S (death associated protein kinase 1 S homeolog): acts upstream of or within, IEA

Further genes annotated to more specific terms (3):
- stat1.L (signal transducer and activator of transcription 1 L homeolog)
- stat1.S (signal transducer and activator of transcription 1 S homeolog)
- stat4.L (signal transducer and activator of transcription 4 L homeolog)
